# Acquired Thrombophilia

Organism: Homo sapiens
Source: Harmonizome dataset DisGeNET Gene-Disease Associations
Set type: disease
Association: gene-disease associations curated from genetic association studies
Measurement: genetic association by data aggregation from genome-wide association and other genetic association studies

Genes (8):
- KLK3 (kallikrein related peptidase 3)
- SH2B2 (SH2B adaptor protein 2)
- SERPINC1 (serpin family C member 1)
- F5 (coagulation factor V)
- COX8A (cytochrome c oxidase subunit 8A)
- CD46 (CD46 molecule)
- F2 (coagulation factor II, thrombin)
- MTHFR (methylenetetrahydrofolate reductase)

Link: https://www.disgenet.org/browser/0/1/0/C2585317
